Organism: Homo sapiens
Source: DisGeNET, all sources
Class: Disease or Syndrome

Score 0.3 or more (34):
ADORA1, ALOX5, ATF3, C3, SERPINH1, EDN1, FOS, GABRA6, CXCL2, HSPD1, ICAM1, IGF1, IL1B, IL6, IL6ST, CXCR2, IL11, JUNB, MMP9, NGF, PLAT, PLAU, PLD1, S100A5, CCL2,
CCL7, SOD2, STAT3, TNFAIP6, XDH, FGF21, IL22, SMOX, SPHK2

Score 0.1 to 0.3 (1):
IL6R

Disease: Middle Cerebral Artery Syndrome
UMLS: C0238281
